# ganglion mother cell GMC1-1a

Organism: Drosophila melanogaster
Source: Alliance of Genome Resources curated wild-type expression

First born ganglion mother cell of neuroblast NB1-1.

Genes expressed here (2):
- ftz (fushi tarazu): (embryonic stage 12, immunohistochemistry) PMID:2892267; (embryonic stage 11, immunohistochemistry) PMID:2892267; 1 more
- insc (inscuteable): (embryonic stage 11, immunohistochemistry) PMID:14973280

Identifier: FBbt:00001434
Parent terms: is a ganglion mother cell; is a ectodermal derivative
